regulatory T cell differentiation
Canis lupus familiaris, Gene Ontology annotations

The process in which a relatively unspecialized T cell acquires specialized features of a regulatory T cell. Regulatory T cells control or suppress immune responses through a variety of mechanisms and subsets include the CD4+CD25+ cell type as well as certain CD8+ cell types.

Identifier: GO:0045066
Synonyms: regulatory T lymphocyte differentiation; regulatory T-cell differentiation; regulatory T-lymphocyte differentiation; suppressor T cell differentiation; suppressor T lymphocyte differentiation; suppressor T-cell differentiation
Parent terms: is a T cell differentiation
Child terms with annotated genes: CD4-positive, CD25-positive, alpha-beta regulatory T cell differentiation (1)
Aspect: biological process
Evidence codes: IEA electronic annotation

Genes annotated directly: involved in, IEA (5):
CD28, ZBTB46, FOXP3, TGFB1, USP44

Further genes annotated to more specific terms (1):
- TOX (thymocyte selection associated high mobility group box)
